Disease: selective pituitary thyroid hormone resistance
Species: Caenorhabditis elegans
Database: Alliance of Genome Resources disease annotations
Description: A hyperthyroidism characterized by mild to moderate hyperthyroidism, impaired pituitary response to thyroid hormone, elevated levels of thyroid hormone, and association with thyrotoxic features that has material basis in heterozygous mutation in the THRB gene on chromosome 3p24.2.
Identifier: DOID:0111374
Synonyms: familial hyperthyroidism due to inappropriate thyrotropin secretion; pituitary resistance to thyroid hormone; PRTH; selective pituitary resistance to thyroid hormone
Parent terms: is a autosomal dominant disease; is a hyperthyroidism
Evidence codes: IEA electronic annotation

Associated genes (1):
- nhr-209 (Nuclear hormone receptor family member nhr-209): implicated via orthology, IEA based on THRB (Hsa)
